PMC6745708 F1
Homo sapiens, Enrichr library PFOCR Pathways 2023

Study: PMC6745708
Set type: genes read from a pathway figure of a published paper
Resource: https://pfocr.wikipathways.org/

Genes (9):
ALK, EGF, EGFR, GDNF, HGF, IGF1R, MET, MTOR, RET
